GO term: positive regulation of ribosome biogenesis
Species: Bos taurus
Database: Gene Ontology annotations
Description: Any process that increases the rate, frequency or extent of ribosome biogenesis. Ribosome biogenesis is the cellular process that results in the biosynthesis of constituent macromolecules, assembly, and arrangement of constituent parts of ribosome subunits.
Identifier: GO:0090070
Parent terms: is a positive regulation of cellular component biogenesis; is a regulation of ribosome biogenesis
Regulates: positively regulates ribosome biogenesis
Aspect: biological process
Evidence codes: ISS sequence or structural similarity

Genes annotated directly (1):
- USP16 (ubiquitin specific peptidase 16): involved in, ISS
